# RNF125 human tf ARCHS4 coexpression

Organism: Homo sapiens
Source: Enrichr library ARCHS4 TFs Coexp
Set type: genes whose expression correlates most with the named gene across public RNA-seq samples
Resource: http://amp.pharm.mssm.edu/archs4

Genes (299):
ABC7-42404400C24.1, ABHD1, ABRAXAS1, AC016712.1, AC073333.1, AC110926.4, AC111200.2, AC156455.2, ACKR2, ACOT11, ADAM29, ADAMTSL3, ADGRD2, AGO3, AKNA, AL360294.1, ALG11, ANKRD44, AP000347.2, AP006285.1, AP006285.2, AP4S1, APOBEC3D, ARHGAP15, ARHGDIB,
ARID2, ARL17B, ARSG, ASB18, ASB3, ASPA, ATP6V0A2, ATXN7, BCAS4, BRDT, C12orf76, C15orf40, C2CD3, C2orf81, C2orf92, C4orf36, C5AR2, C9orf85, CA5A, CA5B, CABP4, CARD8, CASP8, CATIP, CATSPER2,
CCDC122, CCDC125, CCDC144A, CCNB3P1, CD226, CD244, CD28, CD6, CEACAM22P, CENPC, CFAP69, CFAP92, CFAP97D1, CFLAR, CH17-472G23.2, CHST12, CLEC2B, CLEC2D, CLN3, CNOT6L, CRLF3, CTB-134H23.3, CTC-281F24.3, CTC-539A10.7, CTD-2245F17.3,
CTD-2521M24.4, CTD-3035D6.1, CYB5R5, CYLD, CYSLTR1, CYTIP, DAPK2, DENND1C, DMAC2L, DOCK8, DOCK8-AS1, DPPA3P2, DPRX, DUXA, EPC1, F2RL3, FAM221A, FAM228B, FBXL20, FBXO48, FLT3LG, FOXR1, GABPB2, GALR1, GIMAP1,
GIMAP2, GK5, GPR174, GTF2IP7, GTF2IRD2, HAP1, HCAR1, HELB, HINFP, HSH2D, HTN1, HYKK, IFT20, IKZF1, IKZF3, IL12RB1, INO80C, INPP5B, INPP5D, ITGA4, ITGAL, ITK, IZUMO2, JAK3, KHDC1P1,
KIR3DX1, KLF17, KLRD1, LAIR1, LAT2, LHFPL5, LINC02898, LINC03042, LPAR6, LPO, LRMDA, LRRC74B, MAS1, MCF2L2, MDM4, MDS2, MEFV, METTL21A, MOGAT3, MORN3, MPV17L, MR1, MRPS17P1, MSH5, MTO1,
N4BP2L2, NANOGNB, NLRC3, NLRC5, NPAP1, NPFFR1, NUBPL, NUGGC, ODF2L, OLA1P3, OPA3, OR7D2, ORC6, P2RX4, P2RY8, PARP15, PARP8, PARVG, PCBD2, PCDHB1, PCSK7, PDE11A, PDE3B, PDE4C, PGBD4,
PIK3CG, PKD1L2, PLEKHM1P1, PRAMEF18, PRAMEF19, PRKCH, PRKY, PSME2P2, PTGR3, PTPRC, PYHIN1, RAD51D, RASAL3, RASGRP2, RCSD1, RHOH, RILPL2, RINL, RNF222, RP11-111M22.2, RP11-15G8.1, RP11-169L17.3, RP11-257K9.8, RP11-266L9.1, RP11-286N22.8,
RP11-307A17.2, RP11-437B10.1, RP11-44F14.1, RP11-566K19.12, RP11-570L14.1, RP11-586D19.1, RP11-58E21.1, RP11-624J6.2, RP11-749H20.3, RP11-74M13.4, RP11-804M7.1, RP4-701O16.5, RP5-1000K24.2, RPP14, RPS6KA5, RRN3P1, SEMA4D, SETDB2, SFI1, SGK3, SHE, SIDT1, SLA2, SLC24A4, SLC25A16,
SLC25A45, SLC26A8, SLC27A5, SLC35E3, SLFN12L, SP100, SP140L, SPATA6L, STAG3L2, STAG3L3, STK17B, STK4, STPG1, SYNE3, SYTL1, TAF8, TAGAP, TCAF2, TCEANC, TCEANC2, TMC2, TMC8, TMEM192, TMEM212, TMEM213,
TOGARAM2, TRABD2A, TRAF3IP3, TRIM38, TRIM73, TSC22D3, TSLIG3C, TTC22, TXK, U2AF1L4, USHBP1, WDPCP, WHAMM, WHAMMP3, WTIP, XPNPEP3, YPEL5, YWHAQP5, ZBTB25, ZBTB8B, ZC3H12D, ZIM3, ZNF26, ZNF273, ZNF280A,
ZNF320, ZNF333, ZNF345, ZNF37BP, ZNF506, ZNF611, ZNF660, ZNF665, ZNF670-ZNF695, ZNF674, ZNF70, ZNF713, ZNF716, ZNF723, ZNF726, ZNF793, ZNF8, ZNF814, ZNF850, ZNF891, ZNF969P, ZNF99, ZSCAN5B, ZYG11A
